microRNA set: GO0016925 protein sumoylation
Species: Rattus norvegicus
Database: miEAA, miRWalk GO mature

microRNAs (1):
- rno-miR-199a-5p
